Organism: Rattus norvegicus
Source: NCI-Nature Pathway Interaction Database, Enrichment Map gene sets
Note: members projected from human orthologs

Genes (52):
- Abl1 (ABL proto-oncogene 1, non-receptor tyrosine kinase)
- Akt1 (AKT serine/threonine kinase 1)
- Atm (ATM serine/threonine kinase)
- Atr (ATR checkpoint kinase)
- Ccna2 (cyclin A2)
- Ccng1 (cyclin G1)
- Cdk2 (cyclin dependent kinase 2)
- Cdkn2a (cyclin-dependent kinase inhibitor 2A)
- Chek1 (checkpoint kinase 1)
- Chek2 (checkpoint kinase 2)
- Crebbp (CREB binding lysine acetyltransferase)
- Cse1l (chromosome segregation 1 like)
- Csnk1a1 (casein kinase 1, alpha 1)
- Csnk1d (casein kinase 1, delta)
- Csnk1e (casein kinase 1, epsilon)
- Csnk1g1 (casein kinase 1, gamma 1)
- Csnk1g2 (casein kinase 1, gamma 2)
- Csnk1g3 (casein kinase 1, gamma 3)
- Daxx (death-domain associated protein)
- Dyrk2 (dual specificity tyrosine phosphorylation regulated kinase 2)
- E4f1 (E4F transcription factor 1)
- Fbxo11 (F-box protein 11)
- Gsk3b (glycogen synthase kinase 3 beta)
- Hipk2 (homeodomain interacting protein kinase 2)
- Kat5 (lysine acetyltransferase 5)
- Kat8 (lysine acetyltransferase 8)
- Kmt5a (lysine methyltransferase 5A)
- Mapk14 (mitogen activated protein kinase 14)
- Mapk8 (mitogen-activated protein kinase 8)
- Mapk9 (mitogen-activated protein kinase 9)
- Mdm2 (MDM2 proto-oncogene)
- Mdm4 (MDM4 regulator of p53)
- Nedd8 (NEDD8 ubiquitin like modifier)
- Pin1 (peptidylprolyl cis/trans isomerase, NIMA-interacting 1)
- Ppm1d (protein phosphatase, Mg2+/Mn2+ dependent, 1D)
- Ppp2ca (protein phosphatase 2 catalytic subunit alpha)
- Prkcd (protein kinase C, delta)
- Prmt5 (protein arginine methyltransferase 5)
- Ptpa (protein phosphatase 2 phosphatase activator)
- Rassf1 (Ras association domain family member 1)
- Rchy1 (ring finger and CHY zinc finger domain containing 1)
- Rpl11 (ribosomal protein L11)
- Rpl23 (ribosomal protein L23)
- Setd7 (SET domain containing 7, histone lysine methyltransferase)
- Skp2 (S-phase kinase associated protein 2)
- Smyd2 (SET and MYND domain containing 2)
- Tp53 (tumor protein p53)
- Trim28 (tripartite motif-containing 28)
- Ttc5 (tetratricopeptide repeat domain 5)
- Ube2d1 (ubiquitin-conjugating enzyme E2D 1)
- Usp7 (ubiquitin specific peptidase 7)
- Yy1 (YY1 transcription factor)

Pathway: p53 pathway
